Organism: Homo sapiens
Source: Enrichr library Jensen COMPARTMENTS
Set type: proteins located in a subcellular compartment
Resource: http://compartments.jensenlab.org/

Genes (12):
MYO5A FZD3 MYO10 TTYH1 VIL1 CIB1 FMR1 AP2A1 OSBPL3 UBE2K NLGN1 EPHB1

Gene set: Filopodium tip
